Organism: Homo sapiens
Source: CellMarker 2.0
Tissue: Liver
Condition: normal

Marker genes (2):
- CXCR6 (C-X-C motif chemokine receptor 6): experiment (PMID 33828559)
- EOMES (eomesodermin): experiment (PMID 33828559)

Cell type: lrNK cell, Liver
Papers: Insights Into Human Intrahepatic NK Cell Function From Single Cell RNA Sequencing Datasets. Frontiers in immunology 2021 (PMID 33828559)
